GO term: basement membrane organization
Species: Canis lupus familiaris
Database: Gene Ontology annotations
Description: A process that is carried out at the cellular level which results in the assembly, arrangement of constituent parts, or disassembly of the basement membrane.
Identifier: GO:0071711
Synonyms: basement membrane organisation
Parent terms: is a extracellular matrix organization
Child terms with annotated genes: basement membrane disassembly (1); basement membrane assembly (6)
Aspect: biological process
Evidence codes: IBA biological aspect of ancestor; IEA electronic annotation

Genes annotated directly (2):
- PHLDB1 (pleckstrin homology like domain family B member 1): involved in, IBA; IEA
- PHLDB2 (pleckstrin homology like domain family B member 2): involved in, IBA; IEA

Genes annotated directly: involved in, IEA (8):
- COL4A1 (collagen type IV alpha 1 chain)
- DAG1 (dystroglycan 1)
- FERMT1 (FERM domain containing kindlin 1)
- FLRT2 (fibronectin leucine rich transmembrane protein 2)
- HMCN1 (hemicentin 1)
- ITGB1 (integrin subunit beta 1)
- PRICKLE1 (prickle planar cell polarity protein 1)
- PXDN (peroxidasin)

Further genes annotated to more specific terms (6):
- LAMB1 (laminin subunit beta 1)
- LAMB2 (laminin subunit beta 2)
- LAMB4 (laminin subunit beta 4)
- LAMB3 (laminin subunit beta 3)
- CTSS (cathepsin S)
- NTN4 (netrin 4)
